Organism: Drosophila melanogaster
Source: Gene Ontology annotations
Aspect: biological process
Evidence codes: IDA direct assay; ISS sequence or structural similarity

Genes annotated directly (4):
- Jheh2: involved in, ISS
- Jheh1: involved in, IDA
- Jheh3: involved in, ISS
- Jhe: involved in, IDA; IDA PMID:30611903

GO term: juvenile hormone catabolic process
The chemical reactions and pathways resulting in the breakdown of juvenile hormones, the three sesquiterpenoid derivatives that function to maintain the larval state of insects at molting and that may be required for other processes, e.g. oogenesis.
Identifier: GO:0006719
Synonyms: juvenile hormone breakdown; juvenile hormone catabolism; juvenile hormone degradation
Parent terms: is a juvenile hormone metabolic process; is a sesquiterpenoid catabolic process; is a hormone catabolic process
